PCYOX1 (Homo sapiens): relations recorded in MSigDB transcription factor motif sets

PCYOX1 has its expression controlled by STAT5A; STAT6.